adult thoracic sensillum
Drosophila melanogaster, FlyBase phenotype annotations (phenotypic class, or the anatomical structure affected)

Any sensillum (FBbt:00007152) that is part of some adult thorax (FBbt:00003018).

Identifier: FBbt:00004245
Parent terms: is a adult sensillum; part of adult thorax
Child terms with annotated genes: leg sensillum (50); adult prothoracic sensillum (47); adult mesothoracic sensillum (298); adult metathoracic sensillum (23); adult thoracic mechanosensory chaeta (205)
Further genes annotated only to more specific terms: 318

Genes whose perturbation gives this phenotype (6):
- ppo: ppo<5> (somatic clone) PMID:11901120
- sc (scute): sc<10-1> PMID:16554363
- y (yellow): y<2ns> PMID:12111335
- Delta (delta): Delta<9P> PMID:1339674
- Irbp (Inverted repeat-binding protein): Irbp<EX8> (increased number) PMID:17432935
- N (Notch): N<spl-1> PMID:11430479; N<spl-1> PMID:9286678; N<264-47> PMID:9286678; 15 more
